Organism: Mus musculus
Source: DIANA-TarBase v9

Targets supported by HITS-CLIP (63):
- Abcc5 (ATP-binding cassette, sub-family C member 5)
- Ankrd52 (ankyrin repeat domain 52)
- Anxa7 (annexin A7)
- Arl8a (ADP-ribosylation factor-like 8A)
- Atf7 (activating transcription factor 7)
- Atp11b (ATPase, class VI, type 11B)
- Baz2b (bromodomain adjacent to zinc finger domain, 2B)
- Brd4 (bromodomain containing 4)
- Capg (capping actin protein, gelsolin like)
- Chd7 (chromodomain helicase DNA binding protein 7)
- Cmtr1 (cap methyltransferase 1)
- Dcun1d3 (defective in cullin neddylation 1 domain containing 3)
- Ddx17 (DEAD box helicase 17)
- Ddx3x (DEAD box helicase 3, X-linked)
- Dnajb9 (DnaJ heat shock protein family (Hsp40) member B9)
- Eif3l (eukaryotic translation initiation factor 3, subunit L)
- Elf2 (E74-like factor 2)
- Fads1 (fatty acid desaturase 1)
- Fundc1 (FUN14 domain containing 1)
- Ganab (alpha glucosidase 2 alpha neutral subunit)
- Gars1 (glycyl-tRNA synthetase 1)
- Ggnbp2 (gametogenetin binding protein 2)
- Hmga2 (high mobility group AT-hook 2)
- Ifi204 (interferon activated gene 204)
- Ift52 (intraflagellar transport 52)
- Ino80d (INO80 complex subunit D)
- Iqgap1 (IQ motif containing GTPase activating protein 1)
- Lrp1 (low density lipoprotein receptor-related protein 1)
- Lta4h (leukotriene A4 hydrolase)
- Man2a1 (mannosidase 2, alpha 1)
- Marcksl1 (MARCKS-like 1)
- Mbnl1 (muscleblind like splicing regulator 1)
- Mcm3 (minichromosome maintenance complex component 3)
- Med1 (mediator complex subunit 1)
- Nfat5 (nuclear factor of activated T cells 5)
- Pacs1 (phosphofurin acidic cluster sorting protein 1)
- Phf12 (PHD finger protein 12)
- Plxnd1 (plexin D1)
- Rabgap1 (RAB GTPase activating protein 1)
- Rassf1 (Ras association (RalGDS/AF-6) domain family member 1)
- Rps5 (ribosomal protein S5)
- Sap130 (Sin3A associated protein 130)
- Sbf1 (SET binding factor 1)
- Septin11 (septin 11)
- Septin8 (septin 8)
- Setd2 (SET domain containing 2)
- Smox (spermine oxidase)
- Snd1 (staphylococcal nuclease and tudor domain containing 1)
- Snx12 (sorting nexin 12)
- Sp1 (trans-acting transcription factor 1)
- Tcp1 (t-complex protein 1)
- Tln1 (talin 1)
- Tns3 (tensin 3)
- Tor1aip2 (torsin A interacting protein 2)
- Wbp1l (WW domain binding protein 1 like)
- Wdfy4 (WD repeat and FYVE domain containing 4)
- Wdr43 (WD repeat domain 43)
- Wdr75 (WD repeat domain 75)
- Ythdf2 (YTH N6-methyladenosine RNA binding protein 2)
- Ythdf3 (YTH N6-methyladenosine RNA binding protein 3)
- Zc3h12c (zinc finger CCCH type containing 12C)
- Zdhhc20 (zinc finger, DHHC domain containing 20)
- Zfpl1 (zinc finger like protein 1)

microRNA: mmu-miR-210-5p
